granular vesicle
Sus scrofa, Gene Ontology annotations

A cytoplasmic membrane-bounded vesicle of varying size, but usually larger than 45 nm, with an electron dense granular core, found in noradrenergic and peptidergic cells.

Identifier: GO:1990005
Parent terms: is a cytoplasmic vesicle
Aspect: cellular component
Evidence codes: IEA electronic annotation

Genes annotated directly (1):
- AZIN2 (antizyme inhibitor 2): located in, IEA
